GO term: axonal growth cone
Species: Rattus norvegicus
Database: Gene Ontology annotations
Description: The migrating motile tip of a growing nerve cell axon.
Identifier: GO:0044295
Synonyms: axon growth cone
Parent terms: is a growth cone
Aspect: cellular component
Evidence codes: IBA biological aspect of ancestor; IDA direct assay; IEA electronic annotation; ISO sequence orthology; ISS sequence or structural similarity

Genes annotated directly (38):
- Mapt (microtubule-associated protein tau): located in, IDA PMID:20133804; IDA PMID:8795614
- L1cam (L1 cell adhesion molecule): located in, IDA PMID:15355311; IDA PMID:18519736
- Kif5c (kinesin family member 5C): located in, IEA; ISO
- Boc (BOC cell adhesion associated, oncogene regulated): located in, IDA PMID:20053908
- Cyfip1 (cytoplasmic FMR1 interacting protein 1): located in, IDA PMID:16260607
- Pard3 (par-3 family cell polarity regulator): located in, IDA PMID:15090620
- Tiam1 (TIAM Rac1 associated GEF 1): located in, IDA PMID:11264310
- Dynlt1 (dynein light chain Tctex-type 1): located in, IDA PMID:15992542
- C9orf72 (C9orf72, member of C9orf72-SMCR8 complex): located in, ISS; IEA; ISO
- Myo9a (myosin IXA): is active in, IBA | located in, ISS; ISO
- Gpm6a (glycoprotein m6a): is active in, IBA | located in, ISS; IEA; ISO
- Lrp1 (LDL receptor related protein 1): located in, IDA PMID:26598525; IEA
- Ptch1 (patched 1): located in, IDA PMID:21618238
- Pard6a (par-6 family cell polarity regulator alpha): located in, IDA PMID:15090620
- Palld (palladin, cytoskeletal associated protein): located in, IDA PMID:12932445
- Olfm1 (olfactomedin 1): located in, ISS; ISO
- Kif5b (kinesin family member 5B): located in, IDA PMID:23487040
- Shtn1 (shootin 1): is active in, IBA | located in, IDA PMID:18519736; IDA PMID:23453953; ISO
- Flrt3 (fibronectin leucine rich transmembrane protein 3): located in, ISS; IEA; ISO
- Hsp90aa1 (heat shock protein 90 alpha family class A member 1): located in, IEA; ISO
- Snap25 (synaptosome associated protein 25): located in, IDA PMID:10712642
- Cttn (cortactin): located in, IDA PMID:26261183
- Lrp1b (LDL receptor related protein 1B): located in, IEA
- Fkbp4 (FKBP prolyl isomerase 4): located in, IDA PMID:20133804
- Cobl (cordon-bleu WH2 repeat protein): is active in, IBA | located in, ISO
- Scn11a (sodium voltage-gated channel alpha subunit 11): is active in, ISO
- Trak1 (trafficking kinesin protein 1): located in, IDA PMID:25653102
- Limk1 (LIM domain kinase 1): located in, IDA PMID:15090620
- Mapk8ip1 (mitogen-activated protein kinase 8 interacting protein 1): located in, IDA PMID:10712642
- Smo (smoothened, frizzled class receptor): located in, IDA PMID:21618238
- Apc (APC regulator of WNT signaling pathway): located in, IDA PMID:15670646; IEA; ISO
- Dbn1 (drebrin 1): located in, IDA PMID:19222710
- Trak2 (trafficking kinesin protein 2): located in, IDA PMID:25653102
- Lrp2 (LDL receptor related protein 2): located in, IDA PMID:26598525; IEA
- Rtn4r (reticulon 4 receptor): located in, ISS; ISO
- Epha4 (Eph receptor A4): located in, IDA PMID:19086003
- Agrn (agrin): located in, IDA PMID:14697677
- Kif21a (kinesin family member 21A): located in, IEA; ISO

Genes annotated directly: located in, ISO (8):
Clasp2, Flna, Hdac5, Hsp90ab1, Nin, Nrxn1, Taok2, Trpv2
